KEGG_AMINOACYL_TRNA_BIOSYNTHESIS
Homo sapiens, MSigDB 2026.2.Hs, KEGG legacy pathways

Aminoacyl-tRNA biosynthesis

Exact source: hsa00970

Members (41):
FARSB, SARS2, SARS1, FARSA, QARS1, FARS2, EPRS1, WARS2, RARS2, CARS1, SEPSECS, LARS2, PARS2, DARS1, MTFMT, PSTK, HARS2, AARS2, NARS2, VARS2, EARS2, CARS2, MARS1, TARS2, MARS2,
KARS1, YARS1, TARS3, AARS1, NARS1, IARS2, IARS1, HARS1, TARS1, YARS2, LARS1, RARS1, WARS1, VARS1, GARS1, DARS2
